Organism: Homo sapiens
Source: KEA3, prePPI library
Content: binding partners predicted by PrePPI

Interacting proteins (633):
MAP3K7, PRKAB2, TRIB1, SIK3, CCND2, RIPK2, PRKCI, MAP3K4, VRK3, BCL6, CSNK1G2, CARD14, PIM1, ACVR1, MASTL, AMHR2, CCNA1, MYLK, LTB, ROCK1, LYN, VDR, TAMALIN, TTN, MAP2K7,
HMGB2, CDK5R1, STK36, PDLIM7, CDK11A, MADD, INSRR, GNAI2, PRKD1, CD226, RPS6KB2, BRCA2, PIWIL1, HDAC7, AP2A1, TNP1, SHC1, WDR33, PAN2, CDC42BPA, FNDC3A, RIPK1, FN1, PAK4, ACR,
MAP3K6, ILK, RET, EPHA10, TLR2, SCYL1, PTPN11, SPTAN1, STAT5B, BMX, H1-7, IFNAR1, NEK4, BCL2L1, MAST3, PKMYT1, LATS2, TRAF2, ERN2, MAK, PPP1R12C, HTT, SOCS1, CAMKK2, YWHAH,
PAK3, HDAC1, CDK5, FANCC, DHH, CDK14, TRAF6, VARS1, ZMIZ1, BARD1, ABI1, ACAP1, NR0B1, PRKCA, ZPBP, STRN4, CSNK1A1, DAPK1, NUAK2, FABP9, MAPKAPK5, TEX14, TSSK3, MARK4, TRIM27,
NEK6, FEM1B, STAT1, DDR1, STK40, FYN, IDO1, MAP3K3, CDK9, IGF1R, PRKAB1, TRIP13, PEBP1, MAP4K5, GHRL, MARK2, NEK10, IRAK4, NEURL1, SHANK2, DYNLL1, PLK5, MAPK1, FGFR4, REC8,
SH3GL2, MAP3K5, CSNK2A2, MYLK2, PRKAR1B, SYCP3, MALT1, ROR1, DSTYK, SGK1, NFATC2IP, SNTB2, MAP3K12, PDLIM2, GRID2IP, STK38, GHSR, BRSK2, CDK1, TPM3, NOX5, PRKAR2B, AKT3, CDC42BPB, GNA11,
GRK2, PRKAG1, GAPDHS, GNB4, BTRC, PRKACB, STK3, MAPK15, TRIB3, SCRIB, TJP2, FGFR1, TRIM28, IGF2BP1, PTK7, IRAK1, TNIK, FANCG, TSSK2, TLR9, LIMK1, SRPK1, ASB1, PTK6, PRKACG,
TGFBR1, BLK, GSK3B, BRCA1, SNRK, NLK, IL10, AURKB, B4GALT1, STK35, TSSK4, ROCK2, PRKG1, CAMK1D, RPS27A, KLHL10, CDHR2, FGFR2, SLC9A3, TNKS, ERBB3, CHUK, YBX2, CD28, CDK8,
CDKL2, RB1, CREB1, YES1, NPR1, ACVR1B, MINK1, PARD6A, STKLD1, NEK2, ACAP2, CDK13, CD4, MAPK6, YWHAE, NHERF1, BTK, MAPK12, NKX3-1, GSK3A, PICK1, EREG, TNFRSF8, RIOK3, HIPK2,
SOCS3, RELA, CAMKV, DCLK1, TAOK3, MIF, TTBK2, SIRT1, EGFR, IRF4, TPM2, TK1, MAVS, SPAG6, IGF2BP3, AXL, REL, DLG1, HUNK, RHPN1, MAP3K8, MARK3, CSNK2A1, ZBTB16, ITK,
ADAD1, ROS1, PPFIA4, CEBPE, EP300, CAMKK1, MAPKAPK2, CAMK2D, AR, PAWR, MAPK14, BCL2, MYC, ANKRD13B, ANKRD52, PKN1, FKBP4, BRAF, TESK1, PRKCZ, BBS4, CD8A, PPP1R16A, CDK2, RPS6KA1,
TDRD1, GNB1, DZIP1, AURKA, CDK15, MAPKAPK3, APP, MKNK2, FARP2, GNAS, PRKAA2, GRB2, HSPA8, PRKCE, MAP4K4, PRKCB, MAP3K11, NEK9, AHNAK, FRS2, KAT5, LATS1, CCNE1, TSSK6, PIK3R4,
IKBKB, CSNK2A3, BMPR1A, CAMK4, PDGFRA, SIX5, DCLK2, SRPK2, CNPPD1, SYK, TAOK1, INPP5D, AAK1, STK24, ABL2, SIK1, FOXJ1, CELSR2, UBE3A, DYRK1A, TSSK1B, PLK3, SH3GLB2, PSKH2, FRMD8,
APC, MAP3K14, TRIO, MAP3K1, PAK1, RPS6KA5, TESK2, NOD2, HSP90AA1, NR6A1, PAK2, CD86, RASSF1, GIT1, TIGIT, CCNB1, SPEG, GOPC, RARG, GNB2, CAMK2A, TRIB2, PRAG1, MSN, DVL1,
MAP3K13, EIF2AK4, ANKRD65, MATK, MPP4, RPS6KA3, ELAVL1, BMPR1B, ERBB2, DBH, MAST4, MAPK8IP1, DLG5, KDR, EZR, PRKCG, MPP7, RPS6KA2, TEC, MAP2K1, MAST1, HSPA2, WNK3, HSP90AB1, SFN,
CDK18, SRC, CSNK1G1, PRKACA, PDLIM4, NUAK1, CASK, CDK3, ESR1, MAP3K10, PDGFRB, ABTB2, ERN1, STK4, INHBA, NRK, CCNT1, NCOR2, PTK2B, CDKN2A, FARP1, CDK4, CLK3, CDK11B, DAPK3,
HIPK3, TLR3, SMAD3, KIT, PHKG2, MEI1, PRKCD, NRBP1, CCND1, MAP3K2, CCNI, DVL3, CAMK1, JAK1, SLK, ULK1, RIPK3, TAOK2, MAP3K21, IRAK3, PLK1, ALMS1, PRKG2, SMG5, MAPK8,
SOX3, CCNF, CDK16, TP73, FRMD4B, LRRK1, INSR, SOX2, RPS6KB1, DVL2, TNK2, TLK2, NOTCH1, PCSK4, BCAP31, PAFAH1B1, CDC42BPG, LMNA, STK32C, ABL1, MAPK3, CLK2, MAP2K5, CHEK1, GRK4,
TLK1, GCN1, JAK3, MAPK4, KALRN, ACTN2, SLC34A1, ASZ1, IKBKE, GRK5, KSR2, MKNK1, CIT, TIA1, NEK3, CTNNB1, RAF1, CEBPB, RAD23B, MAGI1, BCL3, AXIN1, MAP4K2, GRK1, NF2,
IL17F, CNKSR3, IFNG, RXRA, HOOK1, AKT2, PRKAA1, GUCY2F, YWHAG, STAT3, TLR4, CUL3, GLRA1, TBK1, MELK, MTOR, OBSCN, ARAF, PNPLA7, MAP4K1, PRKCQ, RPS6KC1, CAMK2G, AFDN, FBXW11,
MAP2K2, CSNK1E, CD40LG, GGN, LTK, PTEN, YWHAZ, RPS6KA4, JAK2, PRKAR2A, HSF1, GRK6, PHKG1, TGFBR2, IRF1, PEAK1, ESR2, CSK, SUMO2, DAPK2, MAP3K20, PPFIA2, PDLIM3, KNL1, DMPK,
GNAZ, SMN1, SPTBN1, NOS1, CHD7, LMTK1, PSKH1, RPS6KL1, PARD3, BUB1, NEK8, OXSR1, IL6ST, PLK4, NHERF2, TNFRSF13C, CAMK2B, PRKD2, CDKL3, CSNK1D, PTK2, CILK1, IGF2BP2, FRMPD4, DYNC1I2,
STK11, KDM4B, ARRB1, PPFIA3, BMPR2, THBS1, SPATA19, AKT1, HSPA4, PKM, SGK2, STAT5A, PANX1, TTBK1, RARA, YWHAB, RPS6KA6, TPM1, NPHP1, NECTIN2, SQSTM1, WNK2, CLK4, LIMK2, MOK,
MAPK11, CD276, PTAFR, BBS2, ASB15, PDPK1, CX3CL1, CLTC, H2AX, PPP1R27, STK39, OCA2, CD40, CDK6, ALK, MYO3B, YWHAQ, SPN, SOX15, PKN3, STRBP, FOXP3, PNCK, STK33, ACP5,
IL27RA, CEP57, MAPK8IP3, CCND3, TPGS1, PRKDC, KSR1, EEF2K, DYRK1B, HSPD1, AFF4, PPP1R12B, PPP2R1A, BRSK1, SP1, NRBP2, TNNI3K, PRKCH, STK25, ATM, EPB41L1, ULK2, CAPZA3, AAAS, PLK2,
UBE2B, MAP4K3, HDAC6, CARD11, MAP2K3, SGK3, CDK20, NTRK1

Kinase: MAST2 (microtubule associated serine/threonine kinase 2)
